# PCDHGA5

Organism: Homo sapiens
Source: Enrichr library BioPlex 2017
Set type: proteins that physically interact with the named protein or belong to its complex
Resource: http://bioplex.hms.harvard.edu/

Genes (51):
- PDZD8 (PDZ domain containing 8)
- SNX14 (sorting nexin 14)
- VMA12 (vacuolar ATPase assembly factor VMA12)
- AREL1 (apoptosis resistant E3 ubiquitin protein ligase 1)
- DAG1 (dystroglycan 1)
- ACVR2B (activin A receptor type 2B)
- CYB5R1 (cytochrome b5 reductase 1)
- ENTREP3 (endosomal transmembrane epsin interactor 3)
- RPL23 (ribosomal protein L23)
- RDH13 (retinol dehydrogenase 13)
- CBX6 (chromobox 6)
- TMEM132A (transmembrane protein 132A)
- LTBP1 (latent transforming growth factor beta binding protein 1)
- KLHL20 (kelch like family member 20)
- LRIF1 (ligand dependent nuclear receptor interacting factor 1)
- PLEKHG6 (pleckstrin homology and RhoGEF domain containing G6)
- GINM1 (glycosylated integral membrane protein 1)
- PCDHGA7 (protocadherin gamma subfamily A, 7)
- MBLAC2 (metallo-beta-lactamase domain containing 2)
- SQLE (squalene epoxidase)
- OSBP (oxysterol binding protein)
- TMEM39A (transmembrane protein 39A)
- SMPD2 (sphingomyelin phosphodiesterase 2)
- MAP2K7 (mitogen-activated protein kinase kinase 7)
- ZDHHC9 (zDHHC palmitoyltransferase 9)
- EPHB4 (EPH receptor B4)
- ITGA7 (integrin subunit alpha 7)
- MELK (maternal embryonic leucine zipper kinase)
- CDC6 (cell division cycle 6)
- PCDHGA9 (protocadherin gamma subfamily A, 9)
- PCDHGA8 (protocadherin gamma subfamily A, 8)
- BTN2A2 (butyrophilin subfamily 2 member A2)
- CNTNAP3 (contactin associated protein family member 3)
- DAGLB (diacylglycerol lipase beta)
- ABCB9 (ATP binding cassette subfamily B member 9)
- MAP7 (microtubule associated protein 7)
- MLYCD (malonyl-CoA decarboxylase)
- SEMA6A (semaphorin 6A)
- ZNF518A (zinc finger protein 518A)
- ADCY3 (adenylate cyclase 3)
- GDF11 (growth differentiation factor 11)
- ZNHIT6 (zinc finger HIT-type containing 6)
- RETSAT (retinol saturase)
- DHRS7 (dehydrogenase/reductase 7)
- ATP2A3 (ATPase sarcoplasmic/endoplasmic reticulum Ca2+ transporting 3)
- TYW1 (tRNA-yW synthesizing protein 1 homolog)
- ITGA6 (integrin subunit alpha 6)
- MTARC1 (mitochondrial amidoxime reducing component 1)
- FNDC3A (fibronectin type III domain containing 3A)
- EPHX1 (epoxide hydrolase 1)
- NXPE3 (neurexophilin and PC-esterase domain family member 3)
